Organism: Mus musculus
Source: Gene Ontology annotations
Aspect: biological process
Evidence codes: IEA electronic annotation; ISO sequence orthology

Genes annotated directly (2):
- Kcnh2 (potassium voltage-gated channel, subfamily H (eag-related), member 2): involved in, ISO
- Nedd4l (neural precursor cell expressed, developmentally down-regulated gene 4-like): involved in, ISO

Genes annotated directly: involved in, IEA; ISO (4):
Kcne5, Wwp2, Nedd4, Kcne3

GO term: negative regulation of potassium ion export across plasma membrane
Any process that stops, prevents or reduces the frequency, rate or extent of potassium ion export across the plasma membrane.
Identifier: GO:1903765
Synonyms: down regulation of potassium ion export across plasma membrane; down-regulation of potassium ion export across plasma membrane; downregulation of potassium ion export across plasma membrane; inhibition of potassium ion export across plasma membrane
Parent terms: is a negative regulation of potassium ion transmembrane transport; is a regulation of potassium ion export across plasma membrane
Regulates: negatively regulates potassium ion export across plasma membrane
